GO term: negative regulation of autophagosome assembly
Species: Drosophila melanogaster
Database: Gene Ontology annotations
Description: Any process that stops, prevents or reduces the frequency, rate or extent of autophagosome assembly.
Identifier: GO:1902902
Synonyms: down regulation of autophagic vacuole assembly; down regulation of autophagosome biosynthesis; down regulation of autophagosome formation; down-regulation of autophagic vacuole assembly; down-regulation of autophagosome biosynthesis; down-regulation of autophagosome formation
Parent terms: is a negative regulation of macroautophagy; is a negative regulation of organelle assembly; is a regulation of autophagosome assembly
Regulates: negatively regulates autophagosome assembly
Aspect: biological process
Evidence codes: IMP mutant phenotype

Genes annotated directly (1):
- aux (auxilin): involved in, IMP PMID:39807990
